# COLO829

Organism: Homo sapiens
Source: Harmonizome dataset CCLE Cell Line Gene Expression Profiles
Set type: cell line
Association: gene-cell line associations by differential expression of gene across cell lines
Measurement: gene expression by microarray

disease: malignant melanoma (Cell Line Ontology, CLO_0002563)

High expression (340):
PLN, TRIML2, HTN1, INPP5F, UCN2, TBC1D10A, MPG, DAAM2, PFKFB4, SLC35B2, PTPA, AKAP6, THBS2, LAMA4, P2RX6, OAF, ERVFRD-1, KDR, FMN2, FRMD4A, TMEM115, VAT1, IL1RAPL1, OXSM, ATOSB,
KLHL20, SOX10, TIMP3, SELENON, ZYX, OTUD7B, ARHGAP5-AS1, ZNF280A, DCSTAMP, MAGEL2, CAPN5, NOAZFP, LONRF2, MAD2L1BP, SND1, LOXL4, ZNF79, DNASE2B, SVIL, FXYD5, TSPAN14, TAFA2, ARAP3, CLCN3, MMP16,
SOX5, C10orf90, TAC1, PPY, MAG, GRIK2, LIF, PLP1, CTSL, TYR, ZNF189, ITGB3, SHISA4, ZNF697, CITED1, RAD54L2, ZNF827, TMEM17, SLC23A2, GPR161, SPRY4, SYN3, LIMK1, KLF9, SDC3,
APOBEC3F, MAP3K11, PDLIM4, ATP6V1F, CYB561D2, HTN3, ABCB5, SEMA3B, TSC22D4, EHBP1, CPN1, EGR3, USP19, NUP50, TRIM51, WWTR1, SH2B3, PIGY, PLXNB3, WDR91, SSH1, GGNBP2, NRP2, CDH19, PLEKHA4,
BIRC7, CHST10, TNS2, TRIM32, LURAP1, SLITRK2, FKBP10, MAGEB6, ZNF746, KLK2, CALU, PYGB, ERCC1, SDCBP, CADPS, CRTAP, ETV5, GDNF, TBX3, PSEN2, METRN, FXYD3, TBC1D7, FAM131B, FARP2,
RXRG, HTR2B, PRAME, GDF15, WDR13, CD63, ZMAT3, MMP17, DYNLT3, ZFAND3, XYLB, ACP5, GLMP, DUSP10, COL9A3, SPESP1, B3GAT3, NPC2, MOSMO, SLC5A3, S100B, LY96, ZNF800, DCT, GAS7,
CCDC134, FOLH1, FRMD8, FBXO7, MAGEA10, ARHGEF11, BCAS3, SMIM29, CNOT4, NDN, NRXN3, OSTC, ZSCAN21, TNFRSF14, LGI3, MMP14, LYST, SOX8, LINC00326, EMCN, CSRP1, ZFP91, IGSF8, PLBD2, AP1S2,
BIN3, REX1BD, KCTD13, POMP, TRBV24-1, RPL23AP32, NDUFB2, MFSD12, ST3GAL4, ABCG5, SMO, ABHD16A, STXBP1, CYP27A1, PHLDA1, ACBD3, KIRREL1, PHLDA3, GNS, PRKCD, PACSIN2, EDNRB, NCDN, ST3GAL6, PHC2,
DUSP4, LRRK2, S100A1, OSTM1, MCAM, PCBP4, TMEM229B, DAG1, SHROOM4, CD200, ZNF654, ZMYM5, FBXL7, MUC7, PLEKHB1, VGF, GAREM1, MKRN1, DEXI, NHSL1, MED15, ITGA10, CDKN1A, PLA1A, THTPA,
ARPC1B, POPDC2, METAP1, BAMBI, NES, GPR137B, PCMT1, ELMO2, INPP4B, FAM178B, LHFPL2, CSMD1, GALNT2, NCKAP5L, CAPN3, CHPF2, ATG101, ZDHHC24, UBL3, GPNMB, TTC23, IFT81, RNASE1, GPRC5B, SPRY2,
PLPPR2, CDK5RAP2, CASQ2, RAB7A, TAF7L, CPA2, ALX1, HYAL2, FXR2, REG3G, FURIN, FOXD2, HOTAIRM1, PINX1, LMNA, ATP6V1E1, INE1, RENBP, OCA2, TIMMDC1, TRIB2, ASPA, EGLN1, ADCY1, KLHL21,
HPS5, LINC00520, HTATSF1P2, SURF4, ZSCAN26, RAI1, RARB, RDH12, POLR2F, ACP3, DGCR11, RXYLT1, GPAT4, SND1-IT1, SH3BP5L, ARHGAP31, TRAF3IP2, KCNJ10, CREB3L2, LMF1, SLAMF9, MYO5A, ASCC2, ARMCX3, CMC1,
MLANA, TUBB4A, FMC1, NDUFAF3, SLC16A6, GLRX2, SERPINE2, PGAP6, FXYD1, MOGS, TNFRSF19, URM1, FLRT3, HIVEP3, TBC1D19, CILK1, LOC285000, SLC66A1, RTP4, MRPS6, LYRM9, ZFYVE1, LOC100130331, SFT2D2, ATP6V0C,
EIF4G1, MITF, TRIM63, ARFIP1, TMEM184C, GORASP1, HOXA4, HM13, HSPA6, EXTL1, SRPX, G6PC3, RBAK, SLC17A6, PRSS33

Low expression (244):
PWWP2A, COL20A1, SMNDC1, ACTL7B, MRPS27, BRD8, SLC32A1, PIM1, LOC100506286, DEFB127, GNAI3, RAD1, UCP1, VGLL3, NYX, H1-5, ICE1, ANKRD18A, NET1, MARCO, CCDC148, SYCP2L, TSNAXIP1, HAUS2, IL9,
NUDCD2, DNAJC21, SOAT2, GRPEL2, CDC23, TYROBP, OGDHL, SPATA33, CNOT1, LRTM2, CCDC83, HS3ST3B1, BUB3, IGLV4-60, CFAP43, SACK1C, GPN1, PRDX1, SPDL1, CCT5, HAUS4, BRICD5, DEFA5, RBM12B-AS1, RFC1,
SFXN1, RFESD, POLD3, SPNS3, WDR70, DUOX1, PLA2G2E, LRRC61, RTN3, HMGB3, TENT4A, NFYB, NUDT21, ISOC1, MYOCD, POU3F4, SLBP, KIF2A, MMACHC, MYLK3, ADK, NOX3, TMEM42, KCND1, ZWILCH,
WDR11, LILRB2, CHP2, ADGRD1, CABS1, LOC100506827, SUN5, SRD5A1, TMC2, EIF3J, TMEM91, GPSM2, GEMIN2, DNA2, PKD1L1, DDX46, MAPK9, CXCR6, NADK2, KARS1, JPT1, LY6K, CFAP210, ELMOD1, ICE2,
IL20RA, IL26, HACD3, TSSK6, MCMBP, PNP, RRAD, GYPA, RAB11A, CRYBG2, RPL4, SPDYE1, HNRNPL, NEDD1, NOM1, ALDOB, RLN2, FOXA2, PCF11, CCNB2, SMCR8, GLP2R, PIF1, NSD2, ASIC2,
KIF23, TRIP13, ZNF32-AS3, SLC38A9, SIN3A, CSNK1G1, MTBP, CEP72, GOLGA2P5, KIF15, LINC01550, CD300LD-AS1, RAD17, IPO11, CAMLG, ZBTB35, FOXS1, KIF20B, SLC6A9, DNAJC17, ITGA2B, PAX9, FANCD2, OIT3, ST6GAL2,
LRRC36, LINC00226, CUTC, LHCGR, PRM1, SLC38A1, IQCC, CEP57, PPP1R13L, ATP1B4, PRPF38B, LOC100132356, NEXMIF, CRP, DNASE1L2, CTNNA2, HMMR, PCDHB9, PLG, NUP107, REM2, ARL6IP6, CTDSPL2, COL23A1, LEAP2,
CHCHD4, TRAV13-2, CRHBP, RAD51, C18orf54, SIAH1, EEF1AKMT1, TRPV5, THAP2, CCL8, NUP37, PCDHGC3, JPT2, LINC00290, RAD18, MAB21L3, C2orf68, SGO1, ZNF483, PSD, CYB5R4, TCEAL2, EMC9, GATC, FCHSD2,
GUCA1B, TSPYL6, CENPH, PCBP2, ZCCHC8, PARD6A, NUP155, DPT, LOC100505811, SIRT1, CENATAC, RUFY1, DOK6, CFAP299, TTF2, LOC339874, CWF19L1, PCBD2, RSBN1, SEC14L5, MAGEB3, THOC1, TLDC2, NLRP14, SMIM15,
DNAAF2, ACAT2, OTULIN, CEPT1, PBX4, UBXN1, LSM11, ZSCAN29, FSCN2, IST1, ZBED2, RAPGEF6, PRORSD1P, NCAPG2, GLYATL2, CDT1, ANKRD2, TUBD1, RTF1
